RSP5-BUL ubiquitin ligase complex
Aspergillus nidulans FGSC A4, Gene Ontology annotations

A ubiquitin ligase complex consisting of RSP5 and BUL components. It polyubiquinates plasma membrane transporters and permeases, required for their endocytosis and subsequent degradation in the vacuole. BUL1 or BUL2, respectively, bind to the target protein, enabling ubiquitylation by Rsp5. Phosphorylation of BUL proteins results in binding to 14-3-3 proteins, protecting the permeases from down-regulation.

Identifier: GO:1990306
Synonyms: RSP5-BUL1 complex
Parent terms: is a intracellular protein-containing complex; is a transferase complex
Aspect: cellular component
Evidence codes: IEA electronic annotation

Genes annotated directly (1):
- hulA: part of, IEA
